Phenotype: respiratory metabolism: decreased
Species: Saccharomyces cerevisiae S288C
Database: Saccharomyces Genome Database phenotype annotations
Description: Growth with energy derived from respiration; growth on a non-fermentable carbon source. Examples of non-fermentable carbon sources include glycerol, ethanol, and lactate.
Child terms with annotated genes: respiratory metabolism: decreased (ethanol) (3); respiratory metabolism: decreased (glycerol) (7); respiratory metabolism: decreased (acetylsalicylic acid) (1); respiratory metabolism: decreased (ethanol | glycerol) (1)

Genes whose perturbation gives this phenotype (61):
- SYM1 (ethanol metabolism protein): null, classical genetics, ethanol (2%) | elevated temperature (37°C), 75% reduction in whole cell oxygen consumption rate during heat shock on ethanol-containing media, a PMID:36791826
- COX26 (Cox26p): null, classical genetics PMID:27091403
- RAD9 (chromatin-binding protein RAD9): null, classical genetics, impaired growth on non-fermentable carbon source PMID:16199065
- RAS2 (Ras family GTPase RAS2): activation, classical genetics PMID:18081742; overexpression, classical genetics, stationary, dramatic reduction in mitochondrial respiration, assayed by high resolution respirometry, in station PMID:38002301
- FBP1 (fructose 1,6-bisphosphate 1-phosphatase): null, classical genetics, impaired growth on non-fermentable carbon source PMID:16199065
- HSV2 (phosphatidylinositol-3,5-bisphosphate binding protein HSV2): null, classical genetics, glycerol-containing (2%), null mutant retain retained 56 ± 3% of the whole cell oxygen consumption rate relative to wt; in the PMID:42589706
- SDH1 (succinate dehydrogenase flavoprotein subunit SDH1): null, classical genetics, oxygen consumption is decreased to about 20% that of wild type cells PMID:19628817
- YIA6 (NAD+ transporter): overexpression, classical genetics, postdiauxic phase, percentage of respiration-competent mutant cells decreases dramatically with chronological age PMID:30619489
- TRM5 (tRNA (guanine) methyltransferase): reduction of function, classical genetics, oxygen consumption is significantly reduced, although growth on nonfermentable carbon sources is not PMID:17652090; reduction of function, classical genetics, mutant protein is expressed in a strain carrying trm5delta1-33 to supply the Trm5p cytoplasmic funct PMID:26189817
- NCR1 (sphingolipid transporter): null, classical genetics, significant reduction in oxygen consumption rate in cells post-diauxic shift; not suppressed by trea PMID:37047194
- ISC1 (inositol phosphosphingolipid phospholipase): null, classical genetics, reduction in the oxygen consumption rate relative to wt PMID:32318242
- CTP1 (Ctp1p): null, classical genetics, using a polarographic assay the rate of oxygen consumption in the presence of succinate (state 3) re PMID:38750837
- YKU70 (ATP-dependent DNA helicase YKU70): null, classical genetics, decreased index of respiratory competence (IRC) during aging PMID:28569246
- GRX5 (monothiol glutaredoxin GRX5): null, classical genetics, partial decrease in mitochondrial oxygen consumption rates; respiration is partially inhibited in bo PMID:29343425
- SPT7 (SAGA histone acetyltransferase complex subunit SPT7): null, classical genetics, glucose (0.25%), decreased consumption rate on non-fermentatable low glucose PMID:27741413
- NGR1 (Ngr1p): overexpression, classical genetics PMID:14570877
- ASG1 (Asg1p): null, classical genetics, YEP medium with glycerol or lactate, growth defect on a non-fermentable carbon source PMID:11353088; null, classical genetics, growth defect on non-fermentable (respiratory) carbon sources
- RDS2 (gluconeogenesis transcription factor RDS2): null, classical genetics, YEP medium with glycerol or lactate, growth defect on a non-fermentable carbon source PMID:11353088
- RDR1 (Rdr1p): null, classical genetics, YEP medium with glycerol or lactate, growth defect on a non-fermentable carbon source PMID:11353088
- BNA6 (nicotinate-nucleotide diphosphorylase (carboxylating)): null, classical genetics PMID:17110466
- ECL1 (Ecl1p): null, classical genetics, glucose concentration reduced (0.5%), decrease in oxygen consumption under conditions of caloric restriction PMID:23047113
- SGF73 (deubiquitination module subunit SGF73): null, classical genetics, glucose (0.25%), decreased consumption rate on non-fermentatable low glucose PMID:27741413
- MBP1 (transcription factor MBP1): null, homozygous diploid, decreased respiratory intensity based on reduction of TTC under both aerobic and oxygen-limited cond PMID:34346754
- MIP1 (DNA-directed DNA polymerase gamma MIP1): reduction of function, classical genetics PMID:16491467
- YHM2 (Yhm2p): null, classical genetics, using a polarographic assay the rate of oxygen consumption in the presence of succinate (state 3) is PMID:38750837
- COA1 (Coa1p): null, classical genetics PMID:17882260
- HSP82 (Hsp90 family chaperone HSP82): unspecified, classical genetics, basal oxygen consumption rate is reduced by >90% in both glucose- and ethanol-containing media PMID:37068581
- SAM50 (SAM complex subunit SAM50): conditional, classical genetics, nonfermentable carbon source (glycerol) PMID:17190789
- MIC60 (Mic60p): null, classical genetics, nonfermentable carbon source (lactate) PMID:19528297
- PET9 (ADP/ATP carrier protein PET9): gain of function, heterozygous diploid PMID:28947214
- MRM2 (21S rRNA (uridine2791-2'-O) methyltransferase): null, classical genetics PMID:14636587; reduction of function, classical genetics PMID:28973171
- COX13 (cytochrome c oxidase subunit VIa): null, classical genetics PMID:8395517
- PET100 (Pet100p): null, classical genetics PMID:8702496
- DNM1 (dynamin-related GTPase DNM1): null, classical genetics, lower routine respiration rate relative to wt in both log phase and stationary phase cells, where ro PMID:33925688; null, classical genetics, nonfermentable carbon source, 40% decrease in oxygen consumption rate relative to wt in media containing ethanol as carbon source; PMID:40595511; repressible, classical genetics, nonfermentable carbon source, 40% decrease in oxygen consumption rate relative to wt in media containing ethanol as carbon source; PMID:40595511
- CYC1 (cytochrome c isoform 1): reduction of function, classical genetics, SC + glucose (0.6%) | elevated temperature (37°C) PMID:38815995
- MRS2 (Mrs2p): null, classical genetics PMID:1551905
- TOG1 (Tog1p): null, classical genetics, YEP medium with glycerol or lactate, growth defect on a non-fermentable carbon source PMID:11353088
- FZO1 (mitofusin): null, classical genetics, large reduction in routine respiration rate relative to wt in both log phase and stationary phase ce PMID:33925688
- TIM8 (protein transporter TIM8): null, classical genetics, impaired respiratory capacity based on an increase in the percentage of respiration-deficient petite PMID:40001574
- CAB1 (pantothenate kinase): reduction of function, classical genetics, oxygen consumption rate reduced to around 55% of that observed in wt cells PMID:33396642; reduction of function, classical genetics, permissive temperature (28°C), oxygen consumption rate reduced to around 30% of that observed in wt cells PMID:33396642; reduction of function, classical genetics, oxygen consumption rate reduced to around 45% of that observed in wt cells PMID:33396642; 3 more
- ATP2 (F1F0 ATP synthase subunit beta): reduction of function, classical genetics, M phase | alpha factor block release, a second peak of respiration (based on oxygen consumption rate) observed in synchronized wt cells th PMID:36030696
- ATG18 (phosphoinositide binding protein ATG18): null, classical genetics, glycerol-containing (2%), null mutant retain retained 44 ± 3% of the whole cell oxygen consumption rate relative to wt; in the PMID:42589706
- BCS1 (bifunctional AAA family ATPase chaperone/translocase BCS1): reduction of function, homozygous diploid, strong reduction of oxygen consumption rate, but partial respiratory activity is retained PMID:40332224
- GSH1 (glutamate--cysteine ligase): null, classical genetics, glucose supplemented YPD, decreased respiration in 10% and 0.5% glucose; respiration similar to wild type in 2% glucose PMID:29277922
- PNC1 (nicotinamidase): null, classical genetics PMID:17110466
- RIM2 (Rim2p): repressible, classical genetics PMID:21777202
- CYM1 (pitrilysin family metalloprotease): null, classical genetics PMID:29764912; reduction of function, classical genetics PMID:29764912
- SDH5 (succinate dehydrogenase assembly factor SDH5): null, classical genetics, oxygen consumption is decreased to about 20% that of wild type cells PMID:19628817
- NPT1 (nicotinate phosphoribosyltransferase): null, classical genetics PMID:17110466
- HAP4 (transcription factor HAP4): null, classical genetics, impaired growth on non-fermentable carbon source PMID:16199065
- UBX4 (Ubx4p): null, classical genetics, galactose-containing media, > 10-fold decrease in oxygen consumption rate PMID:31996377; null, classical genetics, glycerol-containing media, reduction in the oxygen consumption rate PMID:31996377
- ERG29 (Erg29p): conditional, classical genetics, elevated temperature (37°C), oxygen consumption impaired at both 25 deg C and 37 deg C PMID:23892078
- TIM9 (protein transporter TIM9): conditional, classical genetics PMID:12923659
- YLL054C (uncharacterized protein): null, classical genetics, YEP medium with glycerol or lactate, growth defect on a non-fermentable carbon source PMID:11353088
- OLI1 (F0 ATP synthase subunit c): reduction of function, classical genetics, nonfermentable carbon source (2% glycerol) PMID:2885722
- RAD52 (recombinase RAD52): null, classical genetics, decreased index of respiratory competence (IRC) during aging PMID:28569246
- ZNF1 (DNA-binding domain containing protein): null, classical genetics, YEP medium with glycerol or lactate, growth defect on a non-fermentable carbon source PMID:11353088
- YRR1 (Yrr1p): null, classical genetics, YEP medium with glycerol or lactate, growth defect on a non-fermentable carbon source PMID:11353088
- PDR8 (Pdr8p): null, classical genetics, YEP medium with glycerol or lactate, growth defect on a non-fermentable carbon source PMID:11353088
- POR1 (porin POR1): null, classical genetics, nonfermentable carbon source (2.5% glycerol) PMID:19326079; null, classical genetics, fermentable carbon source | post-diauxic shift, oxygen consumption rate reduced relative to wt cells PMID:38290597; unspecified, classical genetics, fermentable carbon source | post-diauxic shift, oxygen consumption rate reduced relative to wt cells PMID:38290597
- PET309 (Pet309p): reduction of function, classical genetics, glycerol/ethanol PMID:18039654

Further genes annotated to more specific terms (10):
SOD2, TIM17, MYG1, PAM17, COI1, CAT8, IMI1, SNF1, SAT4, TIM23
